Organism: Homo sapiens
Source: Harmonizome dataset GeneRIF Biological Term Annotations
Set type: biological term
Association: gene-biological term associations from literature-supported statements describing functions of genes
Measurement: association by literature curation

Genes (44):
APOC3 APOE BDNF BRCA1 C1GALT1 CACNA1H CCL2 CCL5 CCR2 CD1A CD1E CFTR CLCNKB CNR1 COMT CRP CYP21A2 CYP4A11 DIAPH2 FTO G6PD GHRL GHSR HLA-DRB1 ITGB3
LIPA LPL MCHR2 MYOC OLFM2 OPTN POMC RGS4 SCN9A SIM1 SLC6A4 SLCO1B1 SPINK1 ST6GALNAC2 STAT6 TSPO UGT1A1 WDR36 ZNF804A

Set: polygenic
